Organism: Mus musculus
Source: MSigDB 2026.2.Mm, Mammalian Phenotype Ontology

Members (79):
a, Acss2, Airn, Apoe, Asz1, Bap1, Cbfa2t2, Ccer1, Chd7, Cul4b, Dhfr, Dnmt1, Dnmt3a, Dnmt3b, Dnmt3c, Dnmt3l, Dppa3, Ehmt1, Ehmt2, Epm2a, Fanci, Ftx, Gatad2b, Gcm2, Gm38999,
Gnas, Gnasas1, Gpat2, H19, Hand2os1, Hmces, Igf2, Kansl3, Kcnq1ot1, Kmt2b, Lrwd1, Mad2l2, Mael, Mbd4, Mcrip1, Mdga2, Mecp2, Meg3, Mettl14, Mettl23, Mettl9, Mis18a, Mov10l1, Naa10, Peg3,
Piwil2, Pld6, Pnldc1, Pramel15, Prdm9, Rasgrf1, Rlim, Rnf4, Setd1a, Setd3, Smchd1, Snrpn, Sp3, Spocd1, Stpg4, Tdg, Tdrd9, Tdrkh, Tsix, Uhrf1, Uhrf2, Usp29, Xist, Zbtb16, Zdbf2,
Zfp296, Zfp36l3, Zfp42, Zfp57

Gene set: MP_ABNORMAL_EPIGENETIC_REGULATION_OF_GENE_EXPRESSION
any anomaly in the process that modulates the frequency, rate or extent of gene expression, in which the process is mitotically or meiotically heritable, or is stably self-propagated in the cytoplasm of a resting cell, and does not entail a change in DNA sequence
Exact source: MP:0012167
